sodium:iodide symporter activity
Gallus gallus, Gene Ontology annotations

Enables the transfer of a solute or solutes from one side of a membrane to the other according to the reaction: iodide(out) + Na+(out) = iodide(in) + Na+(in).

Identifier: GO:0008507
Synonyms: sodium/iodide symporter activity
Parent terms: is a iodide transmembrane transporter activity; is a monoatomic anion:sodium symporter activity
Aspect: molecular function
Evidence codes: IBA biological aspect of ancestor; IEA electronic annotation

Genes annotated directly (1):
- SLC5A5 (solute carrier family 5 member 5): enables, IBA; IEA
